Organism: Rattus norvegicus
Source: Gene Ontology annotations
Aspect: biological process
Evidence codes: ISO sequence orthology

Genes annotated directly (1):
- Laptm5 (lysosomal protein transmembrane 5): involved in, ISO

GO term: negative regulation of pre-B cell receptor expression
Any process that stops, prevents or reduces the frequency, rate or extent of the process leading up to expression of the pre-B cell receptor on the surface of pre-B cells.
Identifier: GO:0140646
Parent terms: is a negative regulation of cellular process; is a negative regulation of developmental process
Regulates: negatively regulates pre-B cell receptor expression
